positive regulation of melanin biosynthetic process (GO:0048023)
Homo sapiens, miEAA, GO Annotations indirect mature

microRNAs (201):
hsa-let-7b-5p, hsa-let-7d-5p, hsa-let-7e-5p, hsa-miR-101-3p, hsa-miR-105-5p, hsa-miR-1183, hsa-miR-122-5p, hsa-miR-124-3p, hsa-miR-1250-3p, hsa-miR-1257, hsa-miR-125a-5p, hsa-miR-1263, hsa-miR-1273h-5p, hsa-miR-1277-5p, hsa-miR-128-1-5p, hsa-miR-128-2-5p, hsa-miR-1292-5p, hsa-miR-1296-5p, hsa-miR-132-3p, hsa-miR-1321, hsa-miR-1343-5p, hsa-miR-138-1-3p, hsa-miR-138-5p, hsa-miR-141-3p, hsa-miR-144-3p,
hsa-miR-1470, hsa-miR-148b-3p, hsa-miR-149-3p, hsa-miR-153-3p, hsa-miR-153-5p, hsa-miR-154-5p, hsa-miR-155-5p, hsa-miR-16-5p, hsa-miR-181a-5p, hsa-miR-183-5p, hsa-miR-185-5p, hsa-miR-187-3p, hsa-miR-18a-3p, hsa-miR-190a-3p, hsa-miR-192-5p, hsa-miR-194-5p, hsa-miR-1976, hsa-miR-200a-3p, hsa-miR-200b-3p, hsa-miR-200c-3p, hsa-miR-203a-3p, hsa-miR-204-3p, hsa-miR-205-5p, hsa-miR-2054, hsa-miR-21-5p,
hsa-miR-2115-5p, hsa-miR-215-5p, hsa-miR-221-3p, hsa-miR-222-3p, hsa-miR-223-5p, hsa-miR-24-3p, hsa-miR-27a-3p, hsa-miR-27b-3p, hsa-miR-2861, hsa-miR-2909, hsa-miR-297, hsa-miR-302b-5p, hsa-miR-302d-5p, hsa-miR-3065-5p, hsa-miR-30b-3p, hsa-miR-30c-5p, hsa-miR-30e-5p, hsa-miR-3116, hsa-miR-3144-5p, hsa-miR-3148, hsa-miR-3150a-3p, hsa-miR-3161, hsa-miR-3163, hsa-miR-3164, hsa-miR-3175,
hsa-miR-32-5p, hsa-miR-3202, hsa-miR-320a-3p, hsa-miR-324-3p, hsa-miR-335-3p, hsa-miR-335-5p, hsa-miR-338-3p, hsa-miR-340-5p, hsa-miR-34a-5p, hsa-miR-3529-3p, hsa-miR-3609, hsa-miR-3689a-3p, hsa-miR-3689b-3p, hsa-miR-3689c, hsa-miR-3689d, hsa-miR-370-3p, hsa-miR-377-5p, hsa-miR-382-3p, hsa-miR-3924, hsa-miR-423-3p, hsa-miR-4270, hsa-miR-4280, hsa-miR-4284, hsa-miR-429, hsa-miR-4306,
hsa-miR-4428, hsa-miR-4432, hsa-miR-4438, hsa-miR-4441, hsa-miR-4463, hsa-miR-4469, hsa-miR-4471, hsa-miR-4477b, hsa-miR-4494, hsa-miR-4501, hsa-miR-4512, hsa-miR-4517, hsa-miR-4533, hsa-miR-4636, hsa-miR-4644, hsa-miR-4646-5p, hsa-miR-4667-3p, hsa-miR-4668-3p, hsa-miR-4706, hsa-miR-4707-5p, hsa-miR-4728-5p, hsa-miR-4739, hsa-miR-4749-5p, hsa-miR-4753-5p, hsa-miR-4756-5p,
hsa-miR-4771, hsa-miR-4782-3p, hsa-miR-491-5p, hsa-miR-493-5p, hsa-miR-495-3p, hsa-miR-499a-5p, hsa-miR-5011-5p, hsa-miR-506-3p, hsa-miR-511-3p, hsa-miR-513a-5p, hsa-miR-516a-3p, hsa-miR-516b-3p, hsa-miR-526b-5p, hsa-miR-548ah-5p, hsa-miR-5579-5p, hsa-miR-5580-3p, hsa-miR-5583-3p, hsa-miR-564, hsa-miR-567, hsa-miR-5688, hsa-miR-5692b, hsa-miR-5692c, hsa-miR-5696, hsa-miR-579-3p, hsa-miR-590-3p,
hsa-miR-599, hsa-miR-6086, hsa-miR-6133, hsa-miR-6134, hsa-miR-658, hsa-miR-660-3p, hsa-miR-664b-3p, hsa-miR-6753-5p, hsa-miR-6754-5p, hsa-miR-6763-5p, hsa-miR-6774-3p, hsa-miR-6779-5p, hsa-miR-6780a-3p, hsa-miR-6780a-5p, hsa-miR-6781-5p, hsa-miR-6785-5p, hsa-miR-6799-5p, hsa-miR-6820-3p, hsa-miR-6825-5p, hsa-miR-6851-5p, hsa-miR-6867-5p, hsa-miR-6871-5p, hsa-miR-6881-3p, hsa-miR-6883-5p, hsa-miR-6893-3p,
hsa-miR-6895-5p, hsa-miR-7-1-3p, hsa-miR-7-2-3p, hsa-miR-708-5p, hsa-miR-7106-5p, hsa-miR-7111-3p, hsa-miR-7113-5p, hsa-miR-7160-3p, hsa-miR-7162-5p, hsa-miR-744-5p, hsa-miR-765, hsa-miR-7853-5p, hsa-miR-7856-5p, hsa-miR-7975, hsa-miR-7977, hsa-miR-8059, hsa-miR-8087, hsa-miR-877-3p, hsa-miR-889-3p, hsa-miR-9-5p, hsa-miR-922, hsa-miR-92a-2-5p, hsa-miR-92a-3p, hsa-miR-92b-3p, hsa-miR-939-5p,
hsa-miR-96-5p
